# disruption of cells of another organism (GO:0044364)

Organism: Homo sapiens
Source: miEAA, GO Annotations indirect mature

microRNAs (3):
- hsa-miR-335-5p
- hsa-miR-26b-5p
- hsa-miR-7-5p
